distal arthrogryposis type 5D
Xenopus laevis, Alliance of Genome Resources disease annotations

A distal arthrogryposis characterized by severe camptodactyly of the hands, mild camptodactyly of the toes, extension contractures of the knee, and distinctive facial features that has material basis in homozygous or compound heterozygous mutation in the ECEL1 gene on chromosome 2q37.1.

Identifier: DOID:0111594
Synonyms: DA5D; distal arthrogryposis type 5 without ophthalmoparesis; distal arthrogryposis type 5 without ophthalmoplegia; ECEL1-related condition
Parent terms: is a distal arthrogryposis; is a autosomal recessive disease
Evidence codes: IEA electronic annotation

Associated genes (2):
- ecel1.L (endothelin converting enzyme-like 1 L homeolog): implicated via orthology, IEA based on ECEL1 (Hsa)
- ecel1.S (endothelin converting enzyme-like 1 S homeolog): implicated via orthology, IEA based on ECEL1 (Hsa)
